Relations of Homo sapiens ZNF436 in curated interaction databases, through Pathway Commons

ZNF436 interacts with BYSL (IntAct) [PMID 32296183]; CCDC125 (IntAct/BioGRID) [PMID 32296183]; CCDC57 (IntAct/BioGRID) [PMID 32296183]; CLK2 (IntAct/BioGRID) [PMID 32296183]; CREB1 (IntAct/BioGRID) [PMID 20211142]; DMWD (IntAct) [PMID 32814053]; ECT2L (BioGRID) [PMID 33961781]; ELAVL4 (IntAct) [PMID 32814053]; ENKD1 (IntAct) [PMID 32296183]; FGFR3 (IntAct) [PMID 32814053]; GFAP (IntAct) [PMID 32814053]; GSN (IntAct) [PMID 32814053]; HRAS (IntAct) [PMID 32814053]; HTT (IntAct) [PMID 32814053]; JPH3 (IntAct) [PMID 32814053]; KDM1A (IntAct/BioGRID) [PMID 23455924]; KIF1B (IntAct) [PMID 32814053]; KIF9 (IntAct/BioGRID) [PMID 32296183]; LMNA (IntAct) [PMID 32814053]; NEFL (IntAct) [PMID 32814053]; NF2 (IntAct) [PMID 32814053]; NTAQ1 (IntAct/BioGRID) [PMID 32296183]; OGT (BioGRID) [PMID 32994395]; PNLIPRP2 (BioGRID) [PMID 33961781]; PRKAG3 (BioGRID) [PMID 31900314].
ZNF436 interacts with PRMT5 (IntAct/BioGRID) [PMID 23455924]; PRMT6 (IntAct/BioGRID) [PMID 23455924]; RNF4 (BioGRID) [PMID 29180619]; SPRED1 (IntAct) [PMID 32814053]; SUV39H1 (IntAct/BioGRID) [PMID 23455924]; TRIM55 (BioGRID) [PMID 31391242]; TRIM63 (BioGRID) [PMID 31391242]; VIRMA (BioGRID) [PMID 29507755]; WFS1 (IntAct) [PMID 32814053]; ZNF580 (IntAct/BioGRID) [PMID 32296183].